ZNF445 (zinc finger protein 445)
Homo sapiens, ChEA3 tissue library, pancreas

Content: genes co-expressed with the factor in samples of this tissue

Co-expressed genes (300):
PCDHA4, CSPG4P12, CDKL5, HELB, TOGARAM2, RP11-124L9.2, ZNF562, RP11-307A17.2, KLRD1, WDPCP, KYNU, ZNF519, KCNB1, KCNV1, SLC2A5, CFAP69, OLA1P3, RP5-1000K24.2, SMAD2, CYB5R5, FGF13, CCDC125, ACSM2A, FTO, APOL4,
GSTM2, STK33, KIR3DX1, ARL10, C2CD3, ZC3H11D, SMG1P7, TPH2, NTRK3, HTRA4, AKR1B15, RDH16, WTIP, ZNF470, ARHGAP28, SLC27A5, DDHD1, CFAP92, CACNB4, CTCFL, PARP15, MCF2L2, KLHL33, MTRFR, ACOT11,
C4BPB, AL023806.1, KIAA2012, MGAT4C, MYO15A, KLF8, ABCA9, ERVW-1, SLC14A2, FAM221A, C4orf36, INO80C, CA5A, ZKSCAN3, HLA-DQA1, ANKLE1, CLN5, CHP2, CCDC122, ZNF788P, ZBTB8B, POU2AF1, CDH8, TEX9, ASB3,
RP11-10O17.1, GALR1, ALG11, DNM1P51, RGR, CHRNA7, STARD9, GOLGA8R, CCDC30, TTC34, SHISA9, B4GALNT2, IGFL4, PATE4, NEGR1, ZNF670-ZNF695, HNRNPA1P54, GADL1, ANKRD20A19P, ACBD7, HLA-L, SHC4, MYORG, ZNF200, LILRB5,
LINC02898, REXO1L1P, CATSPERG, SLCO1A2, RP11-455G16.1, UTS2B, OR7E94P, RP11-169L17.3, MTO1, SLC22A25, POTEC, DNAH11, CPN2, AC008072.1, PRDM7, AC008132.13, C12orf76, KATNAL2, CECR7, POLR1HASP, EFCAB12, TPCN2, CAPS2, GOSR1, RP11-402K9.1,
CYSLTR1, RP5-1063M23.3, RPS6KA5, CRYBB2P1, ZNF549, DNAAF4, FSIP2, OR11A1, RNFT2, TTC7B, SFTPB, KIF6, ARL17A, ABCA6, CYB5R4, BX004987.1, RP11-726G1.1, MED9, SAG, CYP4F8, CASP10, GLIPR1L2, HTN1, GRIN2B, PPIP5K2,
PUS7L, RILPL2, ALOX12P2, SLC22A20P, EPS15P1, ZAN, FRK, CLN8, GOLGA2P5, PEAK1, SPATA31E2P, CHST12, MRPS5, ADH4, ZNF506, TMEM182, GRM6, SLC24A4, GNRHR2, ATXN3, SUCLG2P4, SPEF2, TBC1D29P, TIGD1, DNM1P34,
RP11-9J18.1, LINC00680, RP11-74M13.4, TOR1AIP2, USP17L2, PLEKHD1, LRTM2, KPNA5, ROCK1P1, CCDC144NL, TMC2, RP11-12A20.6, NOBOX, NOS2P3, LECT2, RASEF, KCNE1, RP11-452D2.2, DYNAP, CCDC27, ZNF19, PATE2, XKR4, ABCD1P2, RP11-153M7.3,
CYP4A11, FYB2, LRRTM4, DLGAP2, SRRM4, L2HGDH, GARRE1, CFAP74, PCSK5, ASTN2, AC009299.4, ADGRD1, ACSM5P1, RP11-395L14.13, SYNPO2L, FER1L5, KIN, SIGLEC8, SHANK1, ZNF793, SPATA31B1P, MUC7, TCP10L3, LPO, AMDHD1,
GTF2IP7, USP17L23, C12orf60, OTOG, USP6, CT476828.20, ARHGAP22, SLC7A15P, NPAP1P4, ZNF611, PLA2G2F, PIGL, TMEM212, CT476828.21, CT476828.5, AGBL1, GOLGA6L22, KRT42P, RBM28, SULT1B1, DNAJB8, ADCY2, AP4S1, CHAT, PPP5D1P,
SPATA31A3, ACSM2B, ABCC9, SPATA31E1, RP11-104C4.2, DMRTC2, CICP11, ZNF426, MYLK3, LMAN1L, MS4A4E, GYG2P1, LTO1, RP11-432M8.5, SULT1C5P, LILRB4, MOXD2P, TRIM73, FAM90A2P, USP17L7, AQP7, SPATA31D5P, SPATA31A7, TSSC2, FPGT-TNNI3K,
TMEM45A, DCDC1, FAM241A, ZNF646P1, RYR3, ABCA13, MYOM3, HEMK1, ZNF385C, NOPCHAP1, GOLGA6L4, KLK3, ADAM32, RPAP2, REXO1L6P, CCDC180, FAM169BP, GSTO2, WDR89, SRARP, CYP2E1, DRAXIN, RNASE10, NADSYN1, ZNF765
